# Osteomyelitis

Organism: Homo sapiens
Source: Enrichr library PheWeb 2019
Set type: genes mapped to variants associated with a trait
Resource: http://pheweb.sph.umich.edu/

Genes (29):
- ACY1 (aminoacylase 1)
- INPP4B (inositol polyphosphate-4-phosphatase type II B)
- SH3BGRL (SH3 domain binding glutamate rich protein like)
- GPR62 (G protein-coupled receptor 62)
- XYLT1 (xylosyltransferase 1)
- SLIRP-OT1 (SLIRP overlapping transcript 1)
- ACSS2 (acyl-CoA synthetase short chain family member 2)
- ZNF703 (zinc finger protein 703)
- ALKBH1 (alkB homolog 1, histone H2A dioxygenase)
- MYOCD (myocardin)
- GRIA3 (glutamate ionotropic receptor AMPA type subunit 3)
- GTSCR1 (Gilles de la Tourette syndrome chromosome region, candidate 1)
- SNW1 (SNW domain containing 1)
- DDX18 (DEAD-box helicase 18)
- FIGN (fidgetin, microtubule severing factor)
- LBH (LBH regulator of Wnt signaling pathway)
- DAAM1 (dishevelled associated activator of morphogenesis 1)
- SLIRP (SRA stem-loop interacting RNA binding protein)
- TCEA3 (transcription elongation factor A3)
- EOMES (eomesodermin)
- ABHD14A (abhydrolase domain containing 14A)
- ADCK1 (aarF domain containing kinase 1)
- ABHD14B (abhydrolase domain containing 14B)
- CHST9 (carbohydrate sulfotransferase 9)
- LHX3 (LIM homeobox 3)
- CALM1 (calmodulin 1)
- UQCRFS1 (ubiquinol-cytochrome c reductase, Rieske iron-sulfur polypeptide 1)
- ABHD14A-ACY1 (ABHD14A-ACY1 readthrough)
- PPP5C (protein phosphatase 5 catalytic subunit)
